Gene list: Angiosarcoma of the breast
Species: Homo sapiens
Database: Enrichr library Rare Diseases AutoRIF Gene Lists
Set type: genes associated with a disease
Resource: https://amp.pharm.mssm.edu/geneshot/

Genes (27):
MAL, BRCA2, MKI67, WT1, MAG, MYC, ERG, ARC, CYP19A1, NODAL, FLT4, VEGFA, TP63, KY, KDR, POR, PGR, KIT, BAD, AGA, HIF1A, EGFR, CD34, GAN, RET,
BRCA1, CEL
